Organism: Arabidopsis thaliana
Source: Gene Ontology annotations
Aspect: biological process
Evidence codes: IBA biological aspect of ancestor; IMP mutant phenotype

Genes annotated directly (4):
- BON1 (Calcium-dependent phospholipid-binding Copine family protein): acts upstream of or within, IMP PMID:11544183
- ABP1 (endoplasmic reticulum auxin binding protein 1): acts upstream of or within, IMP PMID:18952781 | involved in, IBA
- SHB1 (EXS (ERD1/XPR1/SYG1) family protein): acts upstream of or within, IMP PMID:19141706
- ACLA-1 (ATP-citrate lyase A-1): acts upstream of or within, IMP PMID:15608338

GO term: positive regulation of cell size
Any process that increases cell size.
Identifier: GO:0045793
Synonyms: up regulation of cell size; up-regulation of cell size; upregulation of cell size
Parent terms: is a regulation of cell size
